Transcription factor: HOXB3 (homeobox B3)
Species: Homo sapiens
Database: TFLink, small-scale evidence

Targets (2):
- NKX2-1 (NK2 homeobox 1): inferred by curator [TRED]; PMID 17202159
- OTX2 (orthodenticle homeobox 2): inferred by curator [TRED]; PMID 17202159
